# acrocallosal syndrome

Organism: Mus musculus
Source: Rat Genome Database disease ontology annotations
Evidence codes: IAGP association of genotype and phenotype; ISO sequence orthology

A syndrome that is an autosomal recessive disorder, which is characterized by corpus callosum agenesis, polydactyly, multiple dysmorphic features, motor and mental retardation.

Genes annotated directly (4):
- Cep41 (centrosomal protein 41): ISO from ClinVar PMID:22246503
- Kif7 (kinesin family member 7): IAGP from MouseDO; ISO from OMIM; ISO from ClinVar PMID:16199547; 3 more
- Shh (sonic hedgehog signaling molecule): ISO from ClinVar PMID:25741868
- Foxg1 (forkhead box G1): ISO from CTD PMID:18627055

Identifier: DOID:9250
Synonyms: ACLS; acrocallosal syndromes; acrocallosal syndrome, Schinzel type; hallux duplication, postaxial polydactyly, and absence of corpus callosum; Schinzel acrocallosal syndrome; Schinzel syndrome 1
Parent terms: is a digenic disease; is a syndrome; is a Agenesis of Corpus Callosum
Child terms with annotated genes: Joubert Syndrome 12 (1)
